# acanthosis nigricans

Organism: Danio rerio
Source: Alliance of Genome Resources disease annotations
Evidence codes: IEA electronic annotation

A pigmentation disease characterized by velvety, darkening of the skin usually in intertriginous areas.

Associated genes (4):
- fgfr3 (fibroblast growth factor receptor 3): implicated via orthology, IEA based on FGFR3 (Hsa)
- slc2a3a (solute carrier family 2 member 3a): marker via orthology, IEA based on SLC2A3 (Hsa)
- slc2a3b (solute carrier family 2 member 3b): marker via orthology, IEA based on SLC2A3 (Hsa)
- tbc1d4 (TBC1 domain family, member 4): implicated via orthology, IEA based on TBC1D4 (Hsa)

Further genes annotated to more specific terms (1):
- fgfr2 (fibroblast growth factor receptor 2)

Identifier: DOID:3138
Synonyms: Acanthosis Nigrican; keratosis nigricans
Parent terms: is a pigmentation disease; is a Melanosis
Child terms with annotated genes: Beare-Stevenson cutis gyrata syndrome (1); Crouzon syndrome-acanthosis nigricans syndrome (1)
